# Gallstones

Organism: Rattus norvegicus
Source: Rat Genome Database disease ontology annotations
Evidence codes: ISO sequence orthology

Solid crystalline precipitates in the BILIARY TRACT, usually formed in the GALLBLADDER, resulting in the condition of CHOLELITHIASIS. Gallstones, derived from the BILE, consist mainly of calcium, cholesterol, or bilirubin.

Genes annotated directly (6):
- Smad4 (SMAD family member 4): ISO PMID:16917866
- Abcg8 (ATP binding cassette subfamily G member 8): ISO from CTD PMID:17632509
- Cck (cholecystokinin): ISO from CTD PMID:1631261
- Ugt1a1 (UDP glucuronosyltransferase family 1 member A1): susceptibility, ISO PMID:14555305; ISO PMID:15388579
- Hmgcr (3-hydroxy-3-methylglutaryl-CoA reductase): ISO from CTD PMID:7461467
- Gnas (GNAS complex locus): ISO from CTD PMID:21823526

Further genes annotated to more specific terms (2):
- Abcb4 (ATP binding cassette subfamily B member 4)
- Pot1 (protection of telomeres 1)

Identifier: DOID:9006113
Synonyms: Biliary Calculi; Biliary Calculi, Common Bile Duct; Common Bile Duct Calculi; Common Bile Duct Gall Stones; Common Bile Duct Gallstones; Gall Stone
Parent terms: is a cholelithiasis; is a cholecystolithiasis; is a Calculi
Child terms with annotated genes: Gallbladder Disease 1 (2)
